PMC4521181-oncsis201520x8.pdf-150-MTERFD3 MTERF2
Homo sapiens, Enrichr library Rummagene transcription factors

Study: PMC4521181
Set type: gene sets mined from supplementary tables of open-access papers
Resource: https://rummagene.com/

Genes (80):
- PPP2R3A (protein phosphatase 2 regulatory subunit B''alpha)
- UTS2R (urotensin 2 receptor)
- HNF1A (HNF1 homeobox A)
- AZI2 (5-azacytidine induced 2)
- SBNO2 (strawberry notch homolog 2)
- MPP3 (MAGUK p55 scaffold protein 3)
- ODAD1 (outer dynein arm docking complex subunit 1)
- UROS (uroporphyrinogen III synthase)
- HPF1 (histone PARylation factor 1)
- ATP8A1 (ATPase phospholipid transporting 8A1)
- SLC9A1 (solute carrier family 9 member A1)
- NT5C2 (5'-nucleotidase, cytosolic II)
- ALG5 (ALG5 dolichyl-phosphate beta-glucosyltransferase)
- ARHGEF38 (Rho guanine nucleotide exchange factor 38)
- GPHA2 (glycoprotein hormone subunit alpha 2)
- F9 (coagulation factor IX)
- SAP18 (Sin3A associated protein 18)
- WFDC10B (WAP four-disulfide core domain 10B)
- CAGE1 (cancer antigen 1)
- ZNF524 (zinc finger protein 524)
- ZNF691 (zinc finger protein 691)
- HLA-DQB1 (major histocompatibility complex, class II, DQ beta 1)
- PARP8 (poly(ADP-ribose) polymerase family member 8)
- LMX1A (LIM homeobox transcription factor 1 alpha)
- TMEM198 (transmembrane protein 198)
- C5 (complement C5)
- TRNAU1AP (tRNA selenocysteine 1 associated protein 1)
- PPA1 (inorganic pyrophosphatase 1)
- CHMP2A (charged multivesicular body protein 2A)
- ADGRE1 (adhesion G protein-coupled receptor E1)
- CFAP53 (cilia and flagella associated protein 53)
- GLMN (glomulin)
- TRIM69 (tripartite motif containing 69)
- IRF8 (interferon regulatory factor 8)
- CDH26 (cadherin 26)
- NRP2 (neuropilin 2)
- TPSB2 (tryptase beta 2)
- DLGAP3 (DLG associated protein 3)
- ZMIZ2 (zinc finger MIZ-type containing 2)
- ZMIZ1 (zinc finger MIZ-type containing 1)
- TYW1B (tRNA-yW synthesizing protein 1 homolog B)
- CFAP263 (cilia and flagella associated protein 263)
- DUSP2 (dual specificity phosphatase 2)
- HCK (HCK proto-oncogene, Src family tyrosine kinase)
- IL1R2 (interleukin 1 receptor type 2)
- KBTBD12 (kelch repeat and BTB domain containing 12)
- SH3BGRL (SH3 domain binding glutamate rich protein like)
- ZMPSTE24 (zinc metallopeptidase STE24)
- KRT18 (keratin 18)
- TTK (TTK protein kinase)
- TYW1 (tRNA-yW synthesizing protein 1 homolog)
- TOP1 (DNA topoisomerase I)
- CCL20 (C-C motif chemokine ligand 20)
- TOM1L2 (target of myb1 like 2 membrane trafficking protein)
- GNL2 (G protein nucleolar 2)
- PHF11 (PHD finger protein 11)
- NRBP1 (nuclear receptor binding protein 1)
- C8B (complement C8 beta chain)
- RGS19 (regulator of G protein signaling 19)
- RNF186 (ring finger protein 186)
- NPAS4 (neuronal PAS domain protein 4)
- FAAH (fatty acid amide hydrolase)
- UBE2A (ubiquitin conjugating enzyme E2 A)
- MGAM (maltase-glucoamylase)
- SMAP2 (small ArfGAP2)
- APOLD1 (apolipoprotein L domain containing 1)
- SACM1L (SAC1 like phosphatidylinositide phosphatase)
- ZNF704 (zinc finger protein 704)
- CCHCR1 (coiled-coil alpha-helical rod protein 1)
- ACBD5 (acyl-CoA binding domain containing 5)
- TNFAIP8 (TNF alpha induced protein 8)
- WFDC10A (WAP four-disulfide core domain 10A)
- TIGAR (TP53 induced glycolysis regulatory phosphatase)
- ZCCHC17 (zinc finger CCHC-type containing 17)
- SLC13A5 (solute carrier family 13 member 5)
- TPSAB1 (tryptase alpha/beta 1)
- EFCAB3 (EF-hand calcium binding domain 3)
- PSMD1 (proteasome 26S subunit, non-ATPase 1)
- HLA-DQB2 (major histocompatibility complex, class II, DQ beta 2)
- CD53 (CD53 molecule)
